fucose binding
Gallus gallus, Gene Ontology annotations

Binding to fucose, the pentose 6-deoxygalactose.

Identifier: GO:0042806
Parent terms: is a monosaccharide binding
Aspect: molecular function
Evidence codes: IEA electronic annotation; ISS sequence or structural similarity

Genes annotated directly (1):
- COLEC11 (collectin subfamily member 11): enables, IEA; ISS
